Pathway: altered hypoxia inducible factor pathway
Species: Homo sapiens
Database: Rat Genome Database Pathway Ontology annotations
Description: A hypoxia inducible pathway that deviates from what its normal course should be. Mutations in the von Hippel-Lindau (Vhl), the E3 ubiquitin ligase which targets Hif alpha for degradation under normoxic conditions, lead to a constitutively active pathway regardless the levels of oxygen. Mutations in Vhl and a number of other genes have been implicated in renal cancers.
Identifier: PW:0001102
Parent terms: is a hypoxia inducible factor pathway; is a altered oxygen homeostasis pathway; is a altered transcription factor mediated signaling pathway; is a altered transcription pathway via transcription factor mediated signaling
Evidence codes: TAS traceable author statement

Genes annotated directly (1):
- VHL (von Hippel-Lindau tumor suppressor): TAS PMID:22035299
